microRNA set: negative regulation of cell cycle (GO:0045786)
Species: Rattus norvegicus
Database: miEAA, GO Annotations indirect mature

microRNAs (22):
rno-miR-106b-5p, rno-miR-129-5p, rno-miR-132-3p, rno-miR-138-5p, rno-miR-140-5p, rno-miR-144-3p, rno-miR-182, rno-miR-200a-3p, rno-miR-203a-3p, rno-miR-208b-3p, rno-miR-21-3p, rno-miR-21-5p, rno-miR-212-3p, rno-miR-216a-5p, rno-miR-26a-5p, rno-miR-26b-5p, rno-miR-290, rno-miR-30b-5p, rno-miR-34a-5p, rno-miR-351-5p, rno-miR-93-5p, rno-miR-9a-5p
